TYR (Homo sapiens): relations recorded in MSigDB transcription factor motif sets

TYR has its expression controlled by FOXL1; HSF1; HSF2; IRF1; LHX3; MAX; MYC; NF1; OR5I1; PRRX2; SREBF1; VSX1.